Cell type: Myoepithelial cell, Salivary gland
Species: Homo sapiens
Database: CellMarker 2.0
Cell Ontology: CL:0000185
Papers: Human salivary gland morphogenesis: myoepithelial cell maturation assessed by immunohistochemical markers. Histopathology 2010 (PMID 20840670) | WT1 expression in salivary gland pleomorphic adenomas: a reliable marker of the neoplastic myoepithelium. Modern pathology : an official journal of the United States and Canadian Academy 2010 (PMID 21057459) | HPV-related Multiphenotypic Sinonasal Carcinoma: An Expanded Series of 49 Cases of the Tumor Formerly Known as HPV-related Carcinoma With Adenoid Cystic Carcinoma-like Features. The American journal of surgical pathology 2017 (PMID 28877065)
Tissue: Salivary gland
Condition: normal

Marker genes (6):
- Calponin: experiment (PMID 20840670, 21057459, 28877065)
- S100A1 (S100 calcium binding protein A1): reported as S100; experiment (PMID 20840670, 28877065)
- Actin: experiment (PMID 28877065)
- CKAP4 (cytoskeleton associated protein 4): experiment (PMID 20840670, 21057459, 28877065)
- SMN1 (survival of motor neuron 1, telomeric): reported as SMA; experiment (PMID 20840670)
- ITGB1 (integrin subunit beta 1): reported as CD29; experiment (PMID 20840670)
